Gene list: IRF6
Species: Homo sapiens
Database: Harmonizome dataset JASPAR Predicted Human Transcription Factor Targets 2025
Description: interferon regulatory factor 6. This gene encodes a member of the interferon regulatory transcription factor (IRF) family. Family members share a highly-conserved N-terminal helix-turn-helix DNA-binding domain and a less conserved C-terminal protein-binding domain. The encoded protein may be a transcriptional activator. Mutations in this gene can cause van der Woude syndrome and popliteal pterygium syndrome. Mutations in this gene are also associated with non-syndromic orofacial cleft type 6. Alternate splicing results in multiple transcript variants.[provided by RefSeq, May 2011] (NCBI Entrez Gene Database, 3664)
Link: https://ncbi.nlm.nih.gov/gene/3664
Set type: transcription factor
Association: target gene-transcription factor associations predicted using known transcription factor binding site motifs
Measurement: association by computational motif search

Genes (1001):
H4C15, H3C7, ISY1-RAB43, ZNF77, MEIG1, SEMA3G, FANCM, ASDURF, STAT2, VAMP7, MAGOHB, SRY, TMUB1, IZUMO1, PBXIP1, PDHX, CEP15, ANXA5, SLC9A7, CLDN22, STARD5, AFDN, DHX58, IL4, H2BC4,
CFAP61, MRPL30, MRPL37, NT5E, TARDBP, CARD16, ZIM3, DNPEP, KMT5C, XRCC6, KASH5, KGD4, DDX55, MIA3, TMEM80, SFTA2, PRR20E, HRNR, MMGT1, ARPC4-TTLL3, ACSM6, ZNF213, LNX1, FGF9, CTXND1,
RTP4, FKBP3, ROBO4, DSG1, ZSWIM4, UCHL5, RIC8B, MRPS23, RO60, UBL5, FBXL12, CCNC, ZNF664, RBMX, PDE8B, HNRNPA3, PTRH2, MITD1, TUBB, ZNF202, NBPF10, ZC3H13, ZNF75D, ZNF449, COLEC11,
PLD3, SYTL3, CFHR3, DCLRE1C, STX5, MRPL32, MACC1, ABCA1, REXO2, APOL6, SST, FBXW11, RPS15A, SLC23A1, GLIS1, COPS2, ZNRF2, GLO1, SMIM23, C1GALT1C1, HSFX4, ZNF585A, ADAM29, NOTCH2NLB, RCAN1,
RAB35, CHST10, SFT2D3, PNRC1, NAA60, PMPCB, ZNF564, CYSLTR1, MAP3K7, MED20, SERTM1, LBR, RBM33-DT, RPS5, MSANTD3-TMEFF1, NOXRED1, RIC3, RPS4Y1, NICN1, ETFDH, TNKS2, OR10R2, ATP11B, PDILT, PRDM9,
KRT9, HFM1, HUS1B, GNRHR, RNASE4, SHCBP1, LCA5, IGSF8, ATP1A4, MON2, AADACL2, LMNB2, CYTH3, PRDM13, ZNF644, SSX5, ANAPC2, SSNA1, GPHN, FGD4, HAVCR2, ITK, CBLN4, KRT5, PTCD1,
ATP5MF, ATP5MF-PTCD1, FUNDC1, PMF1-BGLAP, CHMP4B, MARK2, TICRR, SOX9, TEX54, IFT57, CENPN, STK24, TCTN3, ITLN1, SMAP2, FAM161A, ZNF215, MIPEP, CSPP1, CXXC1, PTGR2, THUMPD2, ZNF649, TP53RK, OR4M2B,
ZNF45, ALDH1A1, STRADB, SH3BGRL, TRIM73, RPS27, VPS29, PRR23D2, KRT1, PPP1R26, VWC2, RPS6KB2, MCM8, FAM228B, SF3B6, LILRB1, SLC15A2, MUS81, EPDR1, GALE, USP44, CORO7-PAM16, HENMT1, PAX1, DPT,
ANKRD54, PCDH10, AP3B1, MRPS10, GNPDA1, PRPF3, KCNE2, TMEM70, NR4A1AS, IMPA1, NOS1AP, TRIM42, DEPDC5, CRLF2, H3C13, HPS1, HTR3A, MTMR6, KRR1, FARSA, ZNF671, TSHB, KDM5B, ARHGEF7, ARGFX,
CA13, ZNF557, CNBD2, SEM1, NTPCR, MBD4, ZNF517, SOS1, POLH, OR13C8, CACNA1C, MOCOS, TVP23C-CDRT4, PRKRIP1, SEPTIN7, SPRR2E, CORO1C, FAM117A, GATD3, PACS2, LRIG3, RFX5, IDS, ANP32A, CLEC1B,
SELENOP, H2AC4, SECTM1, KAT7, ABCC10, PTMS, NFKBIZ, ZNF530, LILRB4, PDPK1, SEC13, TUT7, ARPP19, ELAVL2, MRPL39, TRAP1, KLHDC8A, TAF7L, RD3L, BTC, MT1A, FYCO1, GALNT5, FPGT-TNNI3K, ZNF404,
EEF2, KRT36, CD160, ACBD3, YES1, RORA, UBN1, DSN1, LZIC, NMNAT1, NIBAN3, SMN2, SMN1, P2RY1, PIF1, SEC62, LIPT1, TSGA10, ACADL, PEX11B, RPP38, ANKRD61, CALR3, ARHGAP11A, IER3IP1,
EPHB4, KDM1A, TEX46, VCY1B, PRPF4, CDC26, ZSCAN5B, INPP4A, RNF139, CFAP73, NF2, NBAS, TAX1BP1, PDAP1, BUD31, TOR1AIP1, CSTF2T, FAM156A, AK8, FAM47E-STBD1, ABHD17C, ARSK, SKIC3, UQCC3, ARMH3,
CD274, STIL, F8, HLA-E, RNF138, ACTN1, GLRA3, GPHB5, KHDC1, ZNF554, RXFP3, LARP7, ZGRF1, ARMCX6, COG5, LRRTM3, SYNGR3, TASL, VPS72, PAQR6, CNPY2, CFHR4, MAGEB16, GDPD4, KRT2,
KRT6B, CAPSL, PPP2R5E, ZNF212, THOP1, ZAR1L, PRSS2, UBL7, CRIPTO3, GUK1, SETD9, EIF3D, PADI3, LRP6, CYCS, MPLKIP, SRARP, HMSD, LIPN, ZFPM1, ARHGAP1, PSRC1, ZNF106, AP5Z1, CACTIN,
BROX, SLC16A13, MS4A13, ADA2, DLG1, MYO1D, CASP4, NOP2, SERPINA2, MIIP, OR52W1, LRP5, RAB27A, PIGB, PIGBOS1, SPDL1, GLIPR1, INSIG1, SHMT1, TAS2R13, ANKRD30A, GGTA1, RAD54L2, OR52N2, RDH8,
ADAD2, KRT23, ING4, SLC35F1, NBPF15, SETDB1, UEVLD, MISFA, UXT, TENM1, OST4, TNPO1, OARD1, OR4X1, ASB9, HAT1, MYOF, KIAA1217, ATP2C1, ZXDB, SZT2, MED8, MICU3, MACROD2, ABCF1,
GLYATL1, ELP5, NLRP2, SYNCRIP, PSMA2, LCE2C, DAOA, ZNF76, HLA-F, PM20D1, PRR3, PYCARD, GPN3, CNKSR3, TMEM254, RASSF4, THRAP3, OR2T27, FBXO25, HOATZ, ZPR1, TM4SF20, CHEK2, ZFAND2A, PAPSS1,
ZNF426, TFAP2A, HLA-DRB3, RBM39, PRAMEF8, PEX5L, MCM7, ZC3H4, LRCH2, GABPB1, BORA, MZT1, ABCA5, ARL15, AGBL2, ZBED3, UBAC2, PCDHA4, SNRNP35, MDC1, PSPN, HYKK, AOAH, CFAP95, FILIP1L,
SMAD9, DDX42, TIAM1, CRELD2, HLA-C, CTNND2, SPINT4, GTF2H2, NOP16, ZNF266, ZHX1, GRIPAP1, CCDC25, CMPK2, HSP90B1, DCAF8, TP53BP2, LAPTM4A, HSFX1, NPY, PPID, TUBA1C, TUBA1A, ECHDC3, CCDC90B,
ADGRB3, WRAP73, TRAPPC3, NHS, ZNF761, CCNL1, SYVN1, ESCO2, NAA15, NUDCD2, ERBB3, CD40LG, LRATD2, ARHGAP42, ANG, CSRNP3, GATA6, PSMD4, R3HCC1, CNOT12, BNIP1, GFRA2, PRR15, ETS2, UNC5CL,
RBP7, TTC38, SERF2, LIN9, MTHFD1, MED23, ENPP3, NTRK3, MAP4K3, PRAC1, ZNF723, CD200, MAPKAP1, CCDC61, KRT81, KRT85, ZIK1, BET1, SLC39A1, RNASEH2C, RNF212B, TM4SF19, GTF3A, TTC9, PRICKLE1,
GDNF, SEMA7A, STXBP5L, NFILZ, MACROH2A2, MAP3K4, DOCK2, CDC37, SLC41A2, AP2B1, SOCS2, SNRPE, RGS21, APIP, MEAK7, APOM, BAG6, DHX16, CYP2A6, PDYN, SGK3, ENTPD1, LRFN5, PRRG2, OSGEPL1,
GLB1L2, MOBP, USP40, PRDM1, CORIN, MPZL2, FAM3B, SGO1, ARRDC4, CUX2, SEC61G, FCGR2B, NTRK2, ATG12, SLC17A6, SMIM12, PARP12, ARPC3, MRPL44, TMOD3, NFRKB, SDE2, TZMP1, CEBPG, FFAR2,
FRMD4B, ZNF705G, SOX17, ZNF425, ZNF398, ARHGAP11B, ARHGAP11A-SCG5, STEAP1, HEYL, HHIPL2, HDHD5, PAFAH1B1, CHRNA6, WDR82, FEM1C, MSH6, ATP5F1D, ARMH1, RGPD6, FBF1, TRAPPC2L, HNRNPR, LRR1, WDR90, OPN1SW,
MATK, TRPC4, PEX2, CLDN8, AMPD1, GOLGA8B, PDE5A, STK32B, EFCAB3, LCN12, EDNRB, ANKRD18A, ECI1, ETV5, ELOC, OR2K2, CEP290, TMTC3, TNIK, CDKN2B, RPL17-C18orf32, POLG2, CALM1, ZNF597, TRIO,
TP63, TENT4A, MAGEB3, PDE3B, KANSL1, MED13, TATDN3, FSD2, RIPK4, HDLBP, CASP8AP2, NAPEPLD, RNASEH2B, NSMCE2, WASHC5, MANBA, FLAD1, NPTX1, ZNF665, HIPK1, CNOT1, IL18RAP, KBTBD12, MAP1B, GRAMD1C,
PITRM1, POU5F1B, OR8G1, BLTP2, RPTOR, TMPRSS11A, CYTH2, LAP3, MRAP2, B3GALNT1, OR51E1, ZNF451, TSPY10, OPN1MW3, RBM5, THSD7B, UPF3A, THOC1, HIC1, ANAPC11, RBIS, ITGB3, SRP68, PRAC2, TSPAN32,
CRTC2, PPP1R15A, CYREN, SUPT16H, BEND4, CHST9, PCBP4, PTPN12, TCAIM, SMARCC1, ZNF670, GRAP2, TRAF7, MAPDA, RPP25L, METTL16, ZNF830, CCKAR, PLK4, KLHL6, CRLF3, CTDP1, TMEM41A, DCTPP1, IRF7,
GTF3C6, PRDX5, GPNMB, CC2D2B, MED6, GRWD1, ZNF354A, ZNF454, RAET1G, TNF, BHLHA9, PPIP5K2, GIN1, RNPS1, PPIE, METTL1, RGS9BP, BTBD8, SPATA18, MRPL4, NUDCD1, NUDT3, MAPK1, ROBO1, PCDHGA9,
SH3RF3, TRAT1, RNF224, ZFP37, GTF2B, FCGR1A, SKAP1, PDCD1, HSPBAP1, SYNPO2, PLP2, MPZ, CCDC150, MAP2K6, RAB42, HHIPL1, KRT79, HDAC11, FAM53A, ZMAT4, NKX2-2, RCVRN, MYL1, ERLEC1, NAIP,
ULK2, GML, EFHD1, VCX3B, ITGA2, TARM1, ZNF735, AK5, DNAJC14, ALG14, RANBP2, EIF3K, MAP4K1, DRG2, MEIS1, ZNF783, DNAAF11, TRPS1, ARHGEF12, HSFY1, FOSL2, HOXC4, PTER, KIFC3, ECM1,
BIRC6, ZNF625, STX12, USP51, SLC4A2, ZNF572, PRELID3B, PMM1, PPP6C, CLEC18B, ELOF1, RBMXL3, CRBN, SFR1, GATB, ZNF684, CGAS, ALDH3A2, KLF1, SLC25A21, COL21A1, SRP19, RBM46, SENP1, PRNP,
NOTCH1, PRAMEF14, PRAMEF13, QARS1, PISD, GYG1, SNRNP27, HPR, RNF10, DEFB1, FKBPL, NUP98, PGAP2, MRPL13, EFHC2, PSMA7, SPO11, LZTS1, PCDHB11, POLA2, VDAC2, CDK2, LRRK1, PGGT1B, CALCB,
ZIC3, PCK1, ADPGK, TUBGCP4, PDE1A, TBL2, DUSP9, COPS4, LMTK3, ZNF239, GGTLC3, TMEM123, CCT4, FMN1, RAP1A, SPANXA2, SLC61A1, PIGK, MRPL53, UGGT1, MBD3L3, CLDN10, TRIM41, AARS2, PYGO2,
RASGEF1A, MALSU1, IGBP1, PER1, OR4M1, ATP6V1D, EEF1AKMT4-ECE2, CSTPP1, ARL9, DPPA3, DAXX, PET117, KAT14, ANKFN1, STARD13, ZCCHC2, PLXNA4, PSMB5, PGPEP1L, SNX17, EIF2B4, TMEM38B, CCNJ, ZNG1F, CLCN3,
CD9, ORMDL3, HOXB8, TTPA, ZNF841, NAP1L2, SPDYE3, SLC25A37, DTX4, RHBDD2, POM121, RRS1, SH2D3C, PJA2, OR14J1, COL12A1, PRR15L, KRTAP5-11, LENG8, BMP2, VIPR1, FBXL4, KRTAP9-9, LDLRAP1, DNAH14,
FOXN2, TAC1, SP3, ZNF248, MXRA8, MYCBP, GSDME, STK16, GLB1L, ABCA12, BLCAP, DYDC1, FLG2, PUM1, ITPR3, ZMYM1, ZMYM6, SEC14L3, VOPP1, CC2D1A, H2BC21, H2AC20, RSRC2, KNTC1, NDUFA2,
ZNF837, ZNF484, OR5K2, MAP4K5, MAP3K19, SPMIP4, MOB4, RHOXF1, COG7, CASD1, FAM240A, SYNE2, AIDA, AASS, TFAP2E, DNAH6, IFNL2, MOB1A, DNAJB9, POLN, HAUS3, INPP4B, DYRK1B, PSMD14, ADRA1B,
KCNN4, VILL, CDKN2A, SEC23B, KCNJ18, POLR1A, RIPPLY2, NCLN, RRP15, IRX6, PTGES3, TRIML2, FTCDNL1, WARS2, PTK2, DNAJC6, STH, CDC27, REG4, LLGL2, HSFX2, DONSON, SNCAIP, SKA1, ANKRD37,
DCP1A
